Organism: Homo sapiens
Source: Harmonizome dataset GeneRIF Biological Term Annotations
Set type: biological term
Association: gene-biological term associations from literature-supported statements describing functions of genes
Measurement: association by literature curation

Genes (22):
- KDM6A (lysine demethylase 6A)
- UBC (ubiquitin C)
- TP53 (tumor protein p53)
- SHBG (sex hormone binding globulin)
- WDR5 (WD repeat domain 5)
- TGFB1 (transforming growth factor beta 1)
- MDM2 (MDM2 proto-oncogene)
- ADRB3 (adrenoceptor beta 3)
- RET (ret proto-oncogene)
- GJB2 (gap junction protein beta 2)
- APOB (apolipoprotein B)
- EHMT2 (euchromatic histone lysine methyltransferase 2)
- CR1 (complement C3b/C4b receptor 1 (Knops blood group))
- MBTPS1 (membrane bound transcription factor peptidase, site 1)
- RRM2B (ribonucleotide reductase regulatory TP53 inducible subunit M2B)
- H3C15 (H3 clustered histone 15)
- RAD18 (RAD18 E3 ubiquitin protein ligase)
- LGALS1 (galectin 1)
- L3MBTL1 (L3MBTL histone methyl-lysine binding protein 1)
- KDM5C (lysine demethylase 5C)
- MUTYH (mutY DNA glycosylase)
- KMT2D (lysine methyltransferase 2D)

Gene list: mono
